Gene set: ASAH1
Species: Homo sapiens
Database: Enrichr library BioPlex 2017
Set type: proteins that physically interact with the named protein or belong to its complex
Resource: http://bioplex.hms.harvard.edu/

Genes (21):
ZSCAN12, GLT1D1, ZIC1, SLCO6A1, FTH1, NONO, AAGAB, GSG1, TRMT2A, PNKD, AIRE, ZNF556, AAMP, HTATIP2, LYPD1, CYP1A2, TBC1D22B, RNF6, NSG2, ZNF684, HSF2
